Organism: Homo sapiens
Source: Enrichr library Virus-Host PPI P-HIPSTer 2020
Set type: human proteins that interact, or are predicted to interact, with a virus or viral protein
Resource: http://phipster.org/

Genes (26):
PSMC1, TERF1, SRC, PSMC4, YME1L1, FN1, UBC, TK1, TAP2, UBD, ATM, VCP, STAT3, NFKBIA, PSMC2, TERF2, GRB2, RAD23B, ATP6V1B2, STAT1, PSMC6, CFTR, PAICS, ATP5F1A, BRCA1,
PSMC3

Set: Human rhinovirus A21 2C
